# histone h3 deacetylation

Organism: Homo sapiens
Source: Harmonizome dataset GO Biological Process Annotations 2015
Set type: biological process

The modification of histone H3 by the removal of one or more acetyl groups. (Gene Ontology, GO_0070932)

Genes (22):
ATXN3L, ELK4, HDAC1, HDAC10, HDAC11, HDAC2, HDAC3, HDAC4, HDAC5, HDAC6, HDAC7, HDAC8, HDAC9, PER1, PER2, SFPQ, SIRT1, SIRT2, SIRT3, SIRT6, SIRT7, SMARCAD1

Link: http://amigo.geneontology.org/amigo/term/GO:0070932
